# GSN-AS1

Organism: Homo sapiens
Source: Enrichr library lncHUB lncRNA Co-Expression
Set type: genes whose expression correlates most with the named gene across public RNA-seq samples
Resource: https://amp.pharm.mssm.edu/lnchub/

Genes (100):
ABL2 ACTN1 AFG2A AKAP13 ALMS1 ANKRD36 ANKRD44 ASAP1 ASH1L ATXN1 BIRC6 BOD1L1 C10orf90 CALU CDC42EP3 CEP295NL CHST11 CYTH3 DENND2B DOCK10 DOCK7 DSTYK EPG5 ERC1 ERCC6L2
EVI5 FARP2 FER FLNA FMN1 FYCO1 GANC GPATCH2L GPR21 GPR52 GSN HMCN1 KATNAL1 KIRREL1 KMT2C LAMA4 LHFPL2 LPP MACF1 MAP3K3 MAP4 MARVELD1 MBD5 MITF MSRB3
MYO5A MYO9B NBPF19 NIN NRP2 PARVA PEAK1 PLEKHO2 PMP22 POTEE POTEF POTEJ POU5F2 RAD54L2 RBFOX2 SAMD4A SGCD SLMAP SORT1 SOX10 SPATA31G1 SRGAP2 SRGAP2B SRGAP2C SSH1
STK10 SYDE1 TANC1 TAS2R3 TAS2R30 TAS2R31 TEAD1 TIMP2 TLN1 TMPPE TNRC6B TRPV2 TULP4 VCL VPS13B WIPF1 ZBED6 ZEB2 ZFP91-CNTF ZFYVE26 ZNF407 ZNF460 ZNF805 ZNF81 ZSCAN20
